# Golgi ribbon formation

Organism: Danio rerio
Source: Gene Ontology annotations
Aspect: biological process
Evidence codes: IBA biological aspect of ancestor; IEA electronic annotation

The formation of a continuous ribbon of interconnected Golgi stacks of flat cisternae.

Genes annotated directly (2):
- optn (optineurin): involved in, IBA
- vamp4 (vesicle-associated membrane protein 4): involved in, IEA

Identifier: GO:0090161
Parent terms: is a Golgi organization
